PANC0213
Homo sapiens, Harmonizome dataset CCLE Cell Line Gene Mutation Profiles

Set type: cell line
Association: gene-cell line associations by mutation of gene in cell line
Measurement: gene mutation by hybrid capture sequencing

Genes (78):
AAK1, ADAM17, ADAM28, AKAP12, ALPK2, ASPH, ASTN1, BCR, BLK, CACNB2, CDK11B, CEP43, CLTCL1, CREB3L2, CSF1R, CSNK1D, CTBP2, CTSV, DOCK3, DRD2, DVL1, ECM1, EIF4E, EPHA6, FANCA,
FLI1, FMN2, GRIA3, GUCY2C, HDAC2, HNF1A, JAG2, KLK7, KRAS, LMTK2, MAF, MAML3, MAP2K6, MAP3K1, MAP3K14, MAP3K5, MCM3AP-AS1, MTCL1, MYH1, NCAM1, NCOA3, NEK3, NPR1, NR1H2, NTRK1,
OGG1, PAX3, PAXIP1, PDGFRA, PGR, PI4KA, PIK3C2G, PKHD1, PRKD3, PRKDC, RAP1GDS1, RBPJ, RECQL4, RHPN2, SMARCA4, STAT5A, STK10, STK31, TGFB2, TLK1, TMEM123, TNRC6B, TP53, TRIP11, UBE3B,
URB2, VEGFC, VPS13B
